larval A1-7-innervating ISN motor neuron
Drosophila melanogaster, Alliance of Genome Resources curated wild-type expression

Motor neuron that innervates the muscles of larval abdominal segments A1-7 and which fasciculates with the intersegmental nerve. Except for RP2 (dorsal motor neuron) their somas are located in the next anterior segment to the muscles they innervate (Zarin and Labrador, 2019). The dendritic domain of the motor neuron is located anteriorly to the dendritic domain of the motorneurons that innervate external muscles.

Identifier: FBbt:00110216
Parent terms: is a larval abdominal intersegmental nerve neuron; is a embryonic/larval motor neuron
Child terms with annotated genes: larval A1-7-innervating RP2 motor neuron (4); larval A1-7-innervating RP5 motor neuron (3); larval dorsal A1-7-innervating ISN motor neuron (4); larval lateral A1-7-innervating ISN motor neuron (5); larval ventral A1-7-innervating ISN motor neuron (1); larval A1-7-innervating VL2 motor neuron (1)

Genes expressed here (2):
- grn (grain): (larval stage, in situ reporter)
- stan (starry night): (embryonic stage 15, immunohistochemistry) PMID:19146847; (embryonic stage 14, immunohistochemistry) PMID:19146847; 1 more

Further genes annotated to more specific terms (8):
- amn (amnesiac)
- eve (even skipped)
- exex (extra-extra)
- per (period)
- RapGAP1 (Rap GTPase activating protein 1)
- tj (traffic jam)
- trol (terribly reduced optic lobes)
- tup (tailup)
